Phenotype: abnormal ceratohyal morphology
Species: Xenopus tropicalis
Database: Xenbase phenotype annotations
Description: Any unspecified morphological anomaly of the ceratohyal, such as, for example, abnormal shape or colour.
Identifier: XPO:0103204
Synonyms: abnormal morphology of ceratohyal

Genes whose perturbation gives this phenotype (1):
- pax9 (paired box 9): CRISPR PMID:32813698
